Organism: Homo sapiens
Source: Harmonizome dataset DisGeNET Gene-Disease Associations
Set type: disease
Association: gene-disease associations curated from genetic association studies
Measurement: genetic association by data aggregation from genome-wide association and other genetic association studies

Genes (104):
- HLA-DRB1 (major histocompatibility complex, class II, DR beta 1)
- MYL2 (myosin light chain 2)
- TJP1 (tight junction protein 1)
- EPO (erythropoietin)
- CACNA1S (calcium voltage-gated channel subunit alpha1 S)
- SLC25A20 (solute carrier family 25 member 20)
- SCN4B (sodium voltage-gated channel beta subunit 4)
- CALR (calreticulin)
- MAGEB5 (MAGE family member B5)
- HCN4 (hyperpolarization activated cyclic nucleotide gated potassium channel 4)
- SLC6A8 (solute carrier family 6 member 8)
- FSD1 (fibronectin type III and SPRY domain containing 1)
- EDN1 (endothelin 1)
- TRPV1 (transient receptor potential cation channel subfamily V member 1)
- IRX3 (iroquois homeobox 3)
- CYBB (cytochrome b-245 beta chain)
- MSR1 (macrophage scavenger receptor 1)
- TTN (titin)
- BTNL2 (butyrophilin like 2)
- CSRP3 (cysteine and glycine rich protein 3)
- FABP4 (fatty acid binding protein 4)
- CTNNA3 (catenin alpha 3)
- CALM3 (calmodulin 3)
- ACTN2 (actinin alpha 2)
- KCNH2 (potassium voltage-gated channel subfamily H member 2)
- CASQ2 (calsequestrin 2)
- GOLPH3 (golgi phosphoprotein 3)
- ELOC (elongin C)
- MTMR11 (myotubularin related protein 11)
- RYR1 (ryanodine receptor 1)
- CAD (carbamoyl-phosphate synthetase 2, aspartate transcarbamylase, and dihydroorotase)
- ANK2 (ankyrin 2)
- MECP2 (methyl-CpG binding protein 2)
- NDUFB11 (NADH:ubiquinone oxidoreductase subunit B11)
- LMNA (lamin A/C)
- FXR1 (FMR1 autosomal homolog 1)
- SCD (stearoyl-CoA desaturase)
- FLNC (filamin C)
- FSD1L (fibronectin type III and SPRY domain containing 1 like)
- GJA1 (gap junction protein alpha 1)
- KCNIP2 (potassium voltage-gated channel interacting protein 2)
- MTOR (mechanistic target of rapamycin kinase)
- CACNA1C (calcium voltage-gated channel subunit alpha1 C)
- GYG1 (glycogenin 1)
- ELOB (elongin B)
- KCNK2 (potassium two pore domain channel subfamily K member 2)
- NPPB (natriuretic peptide B)
- ACE (angiotensin I converting enzyme)
- AGT (angiotensinogen)
- GNAQ (G protein subunit alpha q)
- RLN2 (relaxin 2)
- MT-CO2 (mitochondrially encoded cytochrome c oxidase II)
- TNNT2 (troponin T2, cardiac type)
- TECRL (trans-2,3-enoyl-CoA reductase like)
- DSP (desmoplakin)
- GNAS (GNAS complex locus)
- RYR2 (ryanodine receptor 2)
- PTPN11 (protein tyrosine phosphatase non-receptor type 11)
- ABCC9 (ATP binding cassette subfamily C member 9)
- PKP2 (plakophilin 2)
- FUT1 (fucosyltransferase 1 (H blood group))
- SKP1 (S-phase kinase associated protein 1)
- PTK2B (protein tyrosine kinase 2 beta)
- CHPT1 (choline phosphotransferase 1)
- TRDN (triadin)
- ADRB1 (adrenoceptor beta 1)
- NOS3 (nitric oxide synthase 3)
- NLRP6 (NLR family pyrin domain containing 6)
- SOAT1 (sterol O-acyltransferase 1)
- TMEM43 (transmembrane protein 43)
- FGF12 (fibroblast growth factor 12)
- FKRP (fukutin related protein)
- DHDDS (dehydrodolichyl diphosphate synthase subunit)
- POR (cytochrome p450 oxidoreductase)
- KCNQ1 (potassium voltage-gated channel subfamily Q member 1)
- DSG2 (desmoglein 2)
- CALCR (calcitonin receptor)
- KCNE1 (potassium voltage-gated channel subfamily E regulatory subunit 1)
- PLN (phospholamban)
- PTGS2 (prostaglandin-endoperoxide synthase 2)
- IL4I1 (interleukin 4 induced 1)
- NAA10 (N-alpha-acetyltransferase 10, NatA catalytic subunit)
- ELOA (elongin A)
- MYH7 (myosin heavy chain 7)
- TPM1 (tropomyosin 1)
- LUC7L3 (LUC7 like 3 pre-mRNA splicing factor)
- SCN4A (sodium voltage-gated channel alpha subunit 4)
- SCN5A (sodium voltage-gated channel alpha subunit 5)
- POU2F3 (POU class 2 homeobox 3)
- TGFB3 (transforming growth factor beta 3)
- ACADVL (acyl-CoA dehydrogenase very long chain)
- KCNJ8 (potassium inwardly rectifying channel subfamily J member 8)
- CTNNB1 (catenin beta 1)
- REN (renin)
- CALM2 (calmodulin 2)
- LRP5 (LDL receptor related protein 5)
- TCF7L2 (transcription factor 7 like 2)
- JUP (junction plakoglobin)
- KCNJ2 (potassium inwardly rectifying channel subfamily J member 2)
- F5 (coagulation factor V)
- CALM1 (calmodulin 1)
- NOS1AP (nitric oxide synthase 1 adaptor protein)
- FKBP1B (FKBP prolyl isomerase 1B)
- PDE4B (phosphodiesterase 4B)

Gene list: Tachycardia
A rapid heartrate that exceeds the range of the normal resting heartrate for age. (Human Phenotype Ontology, HP_0001649)
Link: https://www.disgenet.org/browser/0/1/0/C0039231
